Organism: Gallus gallus
Source: Gene Ontology annotations
Aspect: biological process
Evidence codes: IEA electronic annotation

Genes annotated directly (2):
- F1NKG5: involved in, IEA
- A0A8V0ZHG0: involved in, IEA

Further genes annotated to more specific terms (25):
- A0A8V0YDX3
- A0A8V0ZHM1
- ACE (angiotensin I converting enzyme)
- ADRB1 (adrenoceptor beta 1)
- AGT (angiotensinogen)
- AGTR1 (angiotensin II receptor type 1)
- AGTR2 (angiotensin II receptor type 2)
- ANPEP (alanyl aminopeptidase, membrane)
- ATP6AP2 (ATPase H+ transporting accessory protein 2)
- BMPR2 (bone morphogenetic protein receptor type 2)
- CORIN (corin, serine peptidase)
- ECE1 (endothelin converting enzyme 1)
- EDN2 (endothelin 2)
- EDN3 (endothelin 3)
- EDNRB (endothelin receptor type B)
- ENPEP (glutamyl aminopeptidase)
- GPR37L1 (G protein-coupled receptor 37 like 1)
- KCNK3 (potassium two pore domain channel subfamily K member 3)
- NOS3 (nitric oxide synthase 3)
- NPPA (natriuretic peptide A)
- PRCP (prolylcarboxypeptidase)
- PREP (prolyl endopeptidase)
- REN (renin)
- SERPINF2 (serpin family F member 2)
- SLC2A5 (solute carrier family 2 member 5)

GO term: regulation of systemic arterial blood pressure
The process that modulates the force with which blood travels through the systemic arterial circulatory system. The process is controlled by a balance of processes that increase pressure and decrease pressure.
Identifier: GO:0003073
Parent terms: is a regulation of blood pressure
Child terms with annotated genes: nervous system process involved in regulation of systemic arterial blood pressure (1); regulation of systemic arterial blood pressure mediated by a chemical signal (20); renal system process involved in regulation of systemic arterial blood pressure (1); positive regulation of systemic arterial blood pressure (1); negative regulation of systemic arterial blood pressure (6); regulation of renin secretion into blood stream (1)
